GO term: host cell plasma membrane
Species: Homo sapiens
Database: Gene Ontology annotations
Description: The plasma membrane surrounding a host cell.
Identifier: GO:0020002
Parent terms: is a host cell membrane
Aspect: cellular component
Evidence codes: NAS non-traceable author statement

Genes annotated directly (1):
- MARCHF8 (membrane associated ring-CH-type finger 8): is active in, NAS PMID:36867660
